Heimler syndrome 2
Danio rerio, Alliance of Genome Resources disease annotations

A peroxisomal biogenesis disorder that is characterized by sensorineural hearing loss, generalised enamel hypoplasia of the permanent dentition with normal primary dentition, and nail defects and has material basis in compound heterozygous mutation in the PEX6 gene on chromosome 6p21.

Identifier: DOID:0080624
Synonyms: HMLR2; PBD4C; peroxisomal biogenesis disorder 4C; peroxisome biogenesis disorder 4C
Parent terms: is a autosomal recessive disease; is a peroxisomal biogenesis disorder
Evidence codes: IEA electronic annotation

Associated genes (1):
- pex6 (peroxisomal biogenesis factor 6): implicated via orthology, IEA based on PEX6 (Hsa)
